Transcription factor: Wapl (WAPL cohesin release factor)
Species: Mus musculus
Database: TransmiR v3, ChIP-seq

Level 1: binding at a predicted promoter (38):
mmu-mir-101c, mmu-mir-12200, mmu-mir-125b-1, mmu-mir-139, mmu-mir-143, mmu-mir-145a, mmu-mir-1942, mmu-mir-195a, mmu-mir-204, mmu-mir-218-2, mmu-mir-26a-2, mmu-mir-2861, mmu-mir-3074-2, mmu-mir-344f, mmu-mir-3473c, mmu-mir-3960, mmu-mir-3971, mmu-mir-497a, mmu-mir-5104b, mmu-mir-5112, mmu-mir-546, mmu-mir-5616, mmu-mir-5620, mmu-mir-615, mmu-mir-6236,
mmu-mir-6339, mmu-mir-6537, mmu-mir-674, mmu-mir-688, mmu-mir-6986, mmu-mir-6991, mmu-mir-7011, mmu-mir-7025, mmu-mir-7059, mmu-mir-7653, mmu-mir-7685, mmu-mir-7687, mmu-mir-8116

Level 2: binding at a promoter supported by high-throughput data (8):
mmu-mir-29b-2, mmu-mir-7019, mmu-mir-100, mmu-mir-29c, mmu-mir-7660, mmu-mir-6905, mmu-mir-6907, mmu-let-7a-2
